# ZFP2 (ZFP2 zinc finger protein)

Organism: Homo sapiens
Source: ChEA3 tissue library, osteoblast
Content: genes co-expressed with the factor in samples of this tissue

Co-expressed genes (300):
ITM2B, RNF170, PRMT2, KLHDC1, ZNF404, NALCN, ZNF610, GOLGA8N, DMTF1, ZNF84, PLEKHA1, AMZ2P1, AC074141.3, MMAA, NFE2L1, ZNF577, SLC46A3, ERICH2, SERINC1, RNF103, POLI, PCDHB14, TTC17, KCTD7, CATSPERE,
NDFIP1, PLAG1, ZMAT3, APBB3, ITFG1, ZNF415, PJVK, GOLGA8J, IFNAR1, PTPRM, ARHGEF37, RTN4, ZFP90, RNPC3, RP11-49C9.2, CCPG1, SLC35A1, SH3YL1, ATP6AP2, HTRA1, VAMP4, ZNF248, RRM2B, STX7, INSIG2,
ZNF605, ZNF10, TTC14, BBS2, AKAP10, PREPL, PGRMC2, FBN1, CLCN3, MEX3C, RP11-317B7.2, PLPP1, SGCB, CMAHP, DPY19L4, SDAD1P1, LMBRD1, SAXO4, SUMF1, DISP1, FAM219B, FYRD1, CTD-2623N2.3, TAS2R5, HERPUD1,
RGS11, APBB2, KRT8P26, PLA2G12A, TM9SF2, TBC1D20, TTC13, GINM1, HGSNAT, SLC9D1, GPX8, SLC25A36, IQSEC1, CTD-2331H12.5, CCDC80, RCOR3, ABCA2, LRRC37A3, ZNF337, TRPC1, NAPEPLD, CEPT1, ARL6IP5, ATF6, GOLGA8M,
POGZ, KIAA0753, ZNF251, SOS1, CLDN12, IDS, ADCY6, ZNF528, CEP126, IFT80, CFAP44, TMEM260, RP11-339B21.8, DCAF5, LEPROT, ZNF677, GOLGA6L5P, ZFC3H1, AC068279.3, AMY2B, CMTM3, CARF, WASL, TSPAN3, ADAMTS13,
RNF146, ZNF334, RIOK3, FSCN2, SPIN3, KLHL27, RARA, RP11-517P14.7, GALNT11, MUC1, MARCHF6, CTBS, ARID4A, FAM8A1, ZNF117, ZKSCAN1, PSEN1, MARF1, TMEM59, CTSO, PROX2, ZNF862, ZNF846, SERINC3, IZUMO4,
SKIL, INTS3, RP4-635E18.9, ZFP28, BBS10, BIVM, TG, IL3RA, RTN3, TMEM106B, DUSP22, TPD52L1, RRAGB, CLIP1, NHLRC3, ZNF181, FBXO42, BTRC, TMEM47, UBXN4, GS1-124K5.10, SH3BP5, GCNA, SESN3, PRRG1,
SEL1L, PIGG, ZSCAN18, AC026348.1, GCC2, CCDC39, PLXDC2, GPR173, CDC16, ARSK, TMEM267, CTIF, CFAP70, ZFYVE21, NAALADL2, DIXDC1, ODR4, AF011889.5, ZNF540, PCDHB10, RAB6B, RP11-795F19.5, MAP1LC3B, ZNF667, NBPF12,
BBS1, IL1RAP, ZNF302, ACAD11, CSAD, ZDHHC11, C6orf89, PCYOX1, CDC50A, POLN, RP4-800G7.2, UBE2H, RBMS1, VAMP2, EIF4A2, REEP5, ZNF160, TRIM52, LMBRD2, ZMYM6, LDLRAD4, CRIPAK, CUBN, SCN9A, WDR26,
CCDC121, CAMTA2, CLN8, NEK1, MZF1, RCBTB2, COL11A2, CPQ, MTERF2, ZNF449, ZDHHC14, PCMTD2, UBL3, OR13E1P, TUBE1, CCDC146, GPR137B, KIAA0232, COLQ, ZMYM5, TRIQK, VGLL4, SMARCD3, TRIM66, ANKDD1B,
XPOT, ERP44, ZNF461, LANCL1, MASP2, FOXD4L5, FPGT, BMPR2, PCDHB9, GPBP1L1, DCAF10, CYP2E1, GSN, SRSF11, SARAF, GLRB, ZNF224, TCEA1, DCAF8, RABL2A, EXD2, ZBTB1, PABPC4, ZNF83, EZH1,
ZNF514, TOR1AIP1, TP53INP1, TMEM168, ARL6, PLA2R1, CRYGS, SGK2, ZMYND12, KCNT2, TMEM17, ZDHHC17, SPPL2A, PTPRA, OGT, RBM39, TMEM9B, CRMP1, RNF139, SSPN, SUPT7L, BCLAF3, TBX19, SERTAD4, PTPN21
